Pigmentary retinal dystrophy
Homo sapiens, DisGeNET, all sources

UMLS: C4551633
Class: Disease or Syndrome

Score 0.1 to 0.3 (1):
- RDH5 (retinol dehydrogenase 5)

Score below 0.1, mostly text-mined (8):
- RLBP1 (retinaldehyde binding protein 1)
- RPE65 (retinoid isomerohydrolase RPE65)
- ERG (ETS transcription factor ERG)
- KCNMA1 (potassium calcium-activated channel subfamily M alpha 1)
- LAMP2 (lysosome associated membrane protein 2)
- PEX1 (peroxisomal biogenesis factor 1)
- RHO (rhodopsin)
- RDH12 (retinol dehydrogenase 12)
